regulation of muscle filament sliding
Macaca mulatta, Gene Ontology annotations

Any process that modulates the frequency, rate or extent of muscle filament sliding.

Identifier: GO:0032971
Parent terms: is a regulation of muscle contraction; is a regulation of intracellular transport; is a regulation of actin filament-based movement
Regulates: regulates muscle filament sliding
Child terms with annotated genes: regulation of muscle filament sliding speed (1)
Aspect: biological process
Evidence codes: IEA electronic annotation

Genes annotated directly (1):
- MYLK2 (myosin light chain kinase 2): involved in, IEA

Further genes annotated to more specific terms (1):
- TNNC1 (troponin C1, slow skeletal and cardiac type)
